RRAGD (Homo sapiens): relations recorded in curated interaction databases

RRAGD interacts with BCAR1 (BioGRID) [PMID 33001583]; CHST15 (HPRD) [PMID 11073942]; DEPDC5 (BioGRID) [PMID 26582740]; FLCN (BioGRID) [PMID 24081491]; GNGT1 (BioGRID) [PMID 33961781]; HDLBP (BioGRID) [PMID 36244648]; HSPA5 (IntAct/BioGRID) [PMID 30021884]; KDF1 (BioGRID) [PMID 33961781]; KRAS (BioGRID) [PMID 34079125]; LAMTOR1 (IntAct/BioGRID) [PMID 20381137, 22424946, 25561175, 33961781, 34079125]; LAMTOR2 (IntAct/BioGRID) [PMID 20381137, 33961781]; LAMTOR3 (IntAct/BioGRID) [PMID 20381137, 25561175, 33961781]; LAMTOR4 (IntAct/BioGRID) [PMID 25561175, 33961781]; LAMTOR5 (IntAct/BioGRID) [PMID 25561175, 33961781]; LARS1 (IntAct/BioGRID) [PMID 22424946]; MARCKS (BioGRID) [PMID 34079125]; MTOR (BioGRID) [PMID 18497260, 28716898]; NOL8 (BioGRID/HPRD) [PMID 14660641]; NPRL2 (BioGRID) [PMID 26582740]; NPRL3 (BioGRID) [PMID 26582740]; PRKN (BioGRID) [PMID 35256949]; RAB9A (BioGRID) [PMID 34079125]; RAF1 (BioGRID) [PMID 36244648]; RHOG (BioGRID) [PMID 31871319]; RHOQ (BioGRID) [PMID 31871319].
RRAGD interacts with RPTOR (IntAct/BioGRID) [PMID 18497260, 22424946, 24337580, 26582740]; RRAGA (BIND/IntAct/BioGRID) [PMID 11073942, 22424946, 25561175, 26186194, 26582740, 28514442 and 2 more]; RRAGB (IntAct/BioGRID/HPRD) [PMID 11073942, 18497260, 20381137, 22424946, 24337580, 28716898 and 1 more]; RRAGC (BioGRID) [PMID 24337580]; SLC38A9 (IntAct) [PMID 25561175]; TBK1 (BioGRID) [PMID 28716898]; TRIM16 (BioGRID) [PMID 27693506]; TSC2 (BioGRID) [PMID 24529380].
RRAGD is in a complex with RRAGA (IntAct) [PMID 14681455, 23723238, 31601764, 36097072]; RRAGB (IntAct) [PMID 14681455, 23723238, 31601764, 36097072].